Fbxo3
Mus musculus, miEAA, miRTarBase mature

microRNAs (2):
mmu-miR-340-5p, mmu-miR-7b-5p
